Staphylococcal toxic shock syndrome
Homo sapiens, Enrichr library Rare Diseases AutoRIF ARCHS4 Predictions

Set type: genes associated with a disease
Resource: https://amp.pharm.mssm.edu/geneshot/

Genes (200):
WIPF1, LSP1, ISG20, SMAP2, TAP1, CXCL16, C5AR1, PPP1R18, LYN, TYMP, EPSTI1, TICAM1, CYTH4, PLEKHO2, VASP, APOL6, IRF5, TOM1, IFI30, CD53, SECTM1, RPS6KA1, FMNL1, NCKAP1L, LILRB2,
C3AR1, NCF1C, HLA-B, AQP9, ADORA2A, ICAM1, HCLS1, MYO1G, OSCAR, AMPD3, MYD88, TRAF1, EFHD2, NCF1, NFKB2, GPR84, LILRB4, ACSL1, LRRC25, SIGLEC9, TNFSF10, TLR8, NCF2, IRF7, CEBPB,
CTSS, PLEK, GPR132, HLA-E, CD4, CSF2RB, ARPC1B, LCP2, FGR, ELL, ELF4, RHOG, CASP4, PLAUR, RIN3, PLEKHO1, ARHGAP45, HLA-DRB1, PARP10, PIK3R5, SLC15A3, NADK, GBP2, OAS2, ARAP1,
SIRPA, TNIP1, HCK, EMILIN2, NINJ1, PLCB2, C1QC, CCR1, MGAT1, UNC93B1, RASSF5, THEMIS2, PTPN6, ARRB2, ADAM8, ITGAX, NFKB1, NLRC5, APOBR, ARHGAP25, ADGRE2, LAP3, SQOR, MX2, TNFAIP2,
TLR2, GMIP, TBXAS1, PILRA, IRF9, SIGLEC1, CD68, NPL, IL10RA, TRIM25, CYBA, BCL3, TEP1, TMBIM1, STX11, DTX3L, AP5B1, EHBP1L1, LILRB3, SUSD6, IFNGR2, CASP1, NFKBIE, CCRL2, CYBB,
CTSH, HELZ2, GRN, NCF4, IL17RA, FCER1G, ANXA11, SBNO2, MSC, TMEM127, MAN2B1, MVP, TNFRSF1B, WAS, DOCK2, ADGRE5, HLA-DPB1, TNFAIP8, OGFR, IRF1, PRKCD, FCGRT, TCIRG1, MOB3C, VSIR,
CYTH1, CTSZ, SH3BP1, ZC3H12A, DHX58, VAV1, NOD2, EHD1, STXBP2, IFI35, LILRA6, SLAMF7, LGALS9, CSK, STAT6, TYROBP, HLA-A, PIM3, CD274, ARHGAP30, PIK3AP1, CCR5, ZNFX1, PPM1M, GPSM3,
PARP14, APOL3, TNFRSF14, NCF1B, RNF19B, LAPTM5, CASP5, LITAF, MYO9B, ADA2, PTAFR, FERMT3, IL6R, MPEG1, IL4R, SPI1, RELB, CD40, PARP12, LCP1, ARHGAP27, AOAH, SLC43A2, OAS1, LILRB1
